Organism: Homo sapiens
Source: Harmonizome dataset DGIdb Drug Targets 2026
Set type: drug
Association: protein-drug associations by data aggregation and curation
Measurement: association by data aggregation

Genes (8):
TSC2, TSC1, AKT2, AKT3, AKT1, PTEN, PIK3CA, BRAF

Gene list: MIRANSERTIB
Link: https://dgidb.org/results?searchType=drug&searchTerms=MIRANSERTIB
